Organism: Homo sapiens
Source: Harmonizome dataset PFOCR Pathway Figure Associations 2024
Set type: pathway
Association: protein-pathway associations extracted from figures in published literature
Measurement: association by literature curation

Genes (23):
- AURKB (aurora kinase B)
- BNIP2 (BCL2 interacting protein 2)
- CCND2 (cyclin D2)
- CCNE1 (cyclin E1)
- CDK7 (cyclin dependent kinase 7)
- E2F1 (E2F transcription factor 1)
- E2F3 (E2F transcription factor 3)
- IFRD1 (interferon related developmental regulator 1)
- INHBA (inhibin subunit beta A)
- IPO4 (importin 4)
- JAK1 (Janus kinase 1)
- MOV10 (Mov10 RNA helicase)
- NCOA3 (nuclear receptor coactivator 3)
- PPARA (peroxisome proliferator activated receptor alpha)
- PXDN (peroxidasin)
- RAN (RAN, member RAS oncogene family)
- RBL2 (RB transcriptional corepressor like 2)
- RUNX2 (RUNX family transcription factor 2)
- S1PR1 (sphingosine-1-phosphate receptor 1)
- THBS1 (thrombospondin 1)
- TNFSF12 (TNF superfamily member 12)
- TP63 (tumor protein p63)
- UGT8 (UDP glycosyltransferase 8)

Gene set: PMC3205057__F8
Effect of miRNAs on cell cycle, proliferation, and differentiation (Pathway Figure Optical Character Recognition, )
Study: PMC3205057
Link: https://pfocr.wikipathways.org/figures/PMC3205057__F8.html
